Organism: Homo sapiens
Source: DISEASES (Jensen lab), knowledge channel; confidence from 1 to 5

Genes annotated directly (3):
- APOA4 (apolipoprotein A4): confidence 4, AmyCo
- APCS (amyloid P component, serum): confidence 4, AmyCo
- APOE (apolipoprotein E): confidence 4, AmyCo

Term: Apolipoprotein A-IV associated Amyloidosis
Identifier: AmyCo:28
